Organism: Gallus gallus
Source: Gene Ontology annotations
Aspect: biological process
Evidence codes: IEA electronic annotation

Genes annotated directly (2):
- CREBBP (CREB binding protein): involved in, IEA
- EP300 (E1A binding protein p300): involved in, IEA

GO term: regulation of nucleotide-excision repair
Any process that modulates the frequency, rate or extent of nucleotide-excision repair.
Identifier: GO:2000819
Synonyms: regulation of NER; regulation of pyrimidine-dimer repair, DNA damage excision
Parent terms: is a regulation of DNA repair
Regulates: regulates nucleotide-excision repair
